negative regulation of translational frameshifting
Danio rerio, Gene Ontology annotations

Any process that stops, prevents or reduces the frequency, rate or extent of translational frameshifting.

Identifier: GO:2001125
Parent terms: is a negative regulation of translational elongation; is a regulation of translational frameshifting
Regulates: negatively regulates translational frameshifting
Aspect: biological process
Evidence codes: IBA biological aspect of ancestor; ISS sequence or structural similarity

Genes annotated directly (2):
- rack1 (receptor for activated C kinase 1): involved in, IBA
- shfl (shiftless antiviral inhibitor of ribosomal frameshifting): involved in, ISS
